Organism: Homo sapiens
Source: Harmonizome dataset Pathway Commons Protein-Protein Interactions
Set type: interacting protein
Association: protein-protein associations from low-throughput or high-throughput protein-protein interaction data
Measurement: association by data aggregation

Genes (155):
ACADVL, ACTN1, AHCY, AHNAK, AHSG, ALDOA, ANXA1, ANXA3, ANXA5, APMAP, APP, ARF1, ARF4, ATF2, ATP1A1, ATP2A2, ATP2A3, ATP5F1B, ATP5PO, BAG3, BASP1, BCAP31, BSG, CALM1, CALR,
CALU, CANX, CAP1, CCT2, CCT3, CCT4, CCT5, CD44, CFL1, CLIC1, COLGALT1, CS, CTNNB1, CTNND1, CTTN, CYC1, CYCS, DDOST, DDX39B, DES, DLD, EEF1D, EEF2, EIF5A, ELAVL1,
ENO1, ERO1A, ERP29, FH, FSCN1, FUBP1, GANAB, GAPDH, GLS, GLUD2, GNB2, GRPEL1, GSTP1, HADHA, HADHB, HBA2, HK1, HNRNPH1, HSP90AA1, HSP90AB1, HSP90B1, HSPB1, HSPD1, HSPE1, HSPH1,
IMMT, ITGA2, ITGB1, ITGB4, KRT18, KRT7, KRT8, LDHA, LDHB, MARCKS, MDH2, MYDGF, MYL6, NACA, NME2P1, OAT, P4HB, PCBP1, PCNA, PDIA3, PDIA4, PFN1, PGAM1, PGK1, PHB1,
PHB2, PKM, PPIA, PPIB, PPIF, PRDX3, PRDX5, PSMD2, PTPN1, RAB11A, RAB14, RAB2A, RAB7A, RHOC, RPN1, RTN4, S100A10, S100A11, S100A2, SERPINH1, SFN, SFXN1, SHMT2, SLC25A12, SLC25A13,
SLC2A1, SLC3A2, SMAD1, SMAD4, SQOR, STIP1, TACSTD2, TAGLN2, TCP1, TFRC, TIMM9, TMED10, TMX1, TPI1, TPM1, TPM3, TPM4, TUBB, TXNDC5, UBC, UQCRC1, UQCRC2, VAPA, VDAC1, VDAC2,
VDAC3, VIM, YWHAB, YWHAG, YWHAZ

Set: RAB2B
RAB2B, member RAS oncogene family. Members of the Rab protein family are nontransforming monomeric GTP-binding proteins of the Ras superfamily that contain 4 highly conserved regions involved in GTP binding and hydrolysis. Rab proteins are prenylated, membrane-bound proteins involved in vesicular fusion and trafficking; see MIM 179508.[supplied by OMIM, Apr 2006] (NCBI Entrez Gene Database, 84932)
Link: http://www.ncbi.nlm.nih.gov/gene/84932
